# ubiquitin ligase activator activity

Organism: Aspergillus nidulans FGSC A4
Source: Gene Ontology annotations
Aspect: molecular function
Evidence codes: IBA biological aspect of ancestor; IEA electronic annotation

Binds to and increases the activity of a ubiquitin ligase.

Genes annotated directly (4):
- ANIA_00814 (protein cdc20): enables, IBA; IEA
- ANIA_02965 (protein cdhA): enables, IBA
- ANIA_01982 (WD40 repeat domain-containing protein): enables, IBA
- pex12 (ubiquitin-protein ligase peroxin 12): enables, IBA

Identifier: GO:1990757
Parent terms: is a ubiquitin-protein transferase activator activity
